# GOCC_CONDENSED_CHROMOSOME

Organism: Mus musculus
Source: MSigDB 2026.2.Mm, GO cellular component

condensed chromosome

Members (307):
Nup37, Ss18l1, Mlh3, Pinx1, Sgo1, Kntc1, Top3b, Fkbp6, Atrx, Rif1, Gm21858, Cenpk, Blm, Tex12, Hormad1, Gm2030, Hmgb1, Cdca2, Tuba1a, Dync1i1, Fbxw11, Ppp1r12a, Ndel1, Chmp4b, Rad9a,
Rad51, Gm20824, Xlr5c, Macroh2a1, Gm6121, Cenpi, Phf2, Cenpe, Gm2012, Mre11a, Ncaph2, Mtbp, Xlr5b, Cenpa, H2ax, Rcc1, Syce2, Hus1b, Dsn1, Nsl1, Hmbs, Smarcc2, Tubg1, Lrwd1, Cenpp,
Cenpx, Sycp3, Nsmce1, Cbx3, Cenpq, Brd7, Xlr4b, Dctn4, Sec13, Smarca4, Rassf2, Topbp1, Cenpw, Nsmce3, Lig3, Psmc3ip, Mei4, H1f6, Hsf1, Smarce1, Cebpb, Syn1, Zwint, Kif2c, Pbrm1,
Bub1, Apc, Ckap5, Cdx2, Pes1, Mis12, Fbxo28, Firrm, Sun2, Cenps, Xpo1, Brca1, Trappc12, Rec8, Plk3, Cenpu, L3mbtl1, Cdk2, Syce3, Dynlt3, Hmgb2, Mtcl1, Nup98, Xlr3c, Cenpo,
Spc25, Banf2, Hspa2, Msh4, Sycp2, Cenpf, Cdc20, Nup85, Nsmce4a, 4930447C04Rik, Ccnb1, Cenpl, Nol6, Gm20911, Dmc1, Sgo2b, Prpf4b, Crebbp, Cenpm, Xlr4a, Kmt5c, Champ1, Gm29276, Cenpb, Dctn2,
Baz1b, Hjurp, Smc1b, Spag5, Xlr5a, Chmp7, Hnrnpu, Fancd2, Cdt1, Kat5, Xlr3a, Gm14525, Itgb3bp, Bub3, Lig4, Iho1, Rpa1, Rrs1, Cenpv, Pmf1, Kmt5b, Ago3, Dync1li1, Rsph1, Birc5,
Phf10, Arid2, Actl6a, Clasp2, Eid3, H3f3c, Ccnb1ip1, Zfp207, Nek2, Chmp1b, Nsmce2, Gm21996, Incenp, Gpatch11, Tex14, Nup133, Ncapg, Anapc16, Rad9b, Plk5, Smarcd2, Hmg20b, Gm28102, Kash5, Gm29554,
Hormad2, Mad1l1, Actb, Zwilch, Knstrn, Nuf2, Smc4, Setmar, Gm20820, Ndc80, Clasp1, Brd4, Meikin, Smarcb1, Ncapd2, Xlr3b, Ahctf1, Cenpc1, Smarcd1, Spdl1, P3h4, Tex11, Mlh1, Rad50, Seh1l,
Psen2, Msh5, Rnf212, Brca2, Chek1, Rangap1, Add3, Wapl, Ska1, Aurka, Slx, Chmp1a, Shoc1, Ttn, Gm5934, Bub1b, Kif18a, Kat2b, Knl1, Bod1, Nup43, Tpr, Kifap3, Atf6b, Cbx5,
Plk1, Sgo2a, Nscme3l, Gm1993, Rad21l, Chmp4c, Chmp6, Pafah1b1, Actl6b, Ncapg2, Nup160, Syce1l, Esrrb, Lrpprc, Ska2, Banf1, Sycp2l, Gm21117, Gm28510, Gm20890, Ska3, Nup107, Zfp276, Rad21, Stag3,
Nde1, Smarca5, Syce1, Dynll1, Aurkc, Cenpt, Smc1a, Gm4297, Gm21294, Dync1li2, Orc2, Sin3a, Ncapd3, Gtf2b, Psen1, Cenpn, Polb, Trp53bp1, Arhgap33os, Akap8, Smc3, Mad2l1, Hus1, Plk2, Spout1,
Chmp3, Mki67, Chmp5, Sugt1, Smc2, Smarcc1, Spc24, Gm28919, Meaf6, Dctn1, Rnf212b, Dnmt3l, Sycp1, Top2a, Gm29866, Ctcf, Gm21095, Chmp2a, Aurkb, Zw10, Smc6, Xlr, Chmp2b, H3f4, Ncaph,
Cenph, Rad1, Ttk, Kat8, Smc5, Nifk, Gm28961

Exact source: GO:0000793
